FECH (Homo sapiens): relations recorded in curated interaction databases

FECH interacts with ABCB10 (IntAct) [PMID 30765471]; ABCB7 (IntAct/BioGRID/HPRD) [PMID 12480705, 30765471]; AK4 (BioGRID) [PMID 33961781]; AMACR (BioGRID) [PMID 33961781]; AMD1 (BioGRID) [PMID 33961781]; ANO7 (BioGRID) [PMID 32176628]; AQP12B (BioGRID) [PMID 33961781]; ARAF (BioGRID) [PMID 29777862]; ATM (IntAct/BioGRID) [PMID 25640309]; ATPAF2 (IntAct/BioGRID) [PMID 28514442, 33961781]; AUH (BioGRID) [PMID 32877691]; B3GNT3 (BioGRID) [PMID 26186194]; BCAR1 (BioGRID) [PMID 33001583]; BSG (BioGRID) [PMID 34709727]; C15orf48 (BioGRID) [PMID 27499296]; C1QBP (BioGRID) [PMID 32877691]; C8orf76 (BioGRID) [PMID 33961781]; C9orf78 (BioGRID) [PMID 35241646]; CALM1 (BioGRID) [PMID 27173435, 33961781, 35271311]; CALM2 (IntAct/BioGRID) [PMID 27173435, 33961781, 35271311]; CALM3 (BioGRID) [PMID 27173435, 33961781, 35271311]; CBX6 (BioGRID) [PMID 33961781]; CCDC90B (BioGRID) [PMID 32877691]; CLPP (IntAct/BioGRID) [PMID 26058080, 31056398, 32628020]; CLUH (IntAct/BioGRID) [PMID 28514442, 33961781].
FECH interacts with COPS5 (IntAct/BioGRID) [PMID 21145461]; COPS6 (IntAct/BioGRID) [PMID 21145461]; COQ9 (BioGRID) [PMID 27499296]; COX8A (BioGRID) [PMID 34079125]; CS (BioGRID) [PMID 32877691, 34079125]; CTTN (BioGRID) [PMID 33961781]; CUL3 (IntAct/BioGRID) [PMID 21145461, 35563538]; CYP1A2 (IntAct/BioGRID) [PMID 28514442, 33961781]; DDX39A (BioGRID) [PMID 32393512]; DNAJB6 (BioGRID) [PMID 35271311]; ELAVL1 (BioGRID) [PMID 19322201]; ERCC6 (BioGRID) [PMID 34581821]; ERCC8 (BioGRID) [PMID 34581821]; ESR2 (BioGRID) [PMID 29509190]; FAHD1 (BioGRID) [PMID 33961781]; FAHD2B (BioGRID) [PMID 33961781]; FASTKD3 (IntAct) [PMID 20869947]; FBP1 (BioGRID) [PMID 32041737]; FBXO6 (BioGRID) [PMID 22268729]; FBXW7 (BioGRID) [PMID 33658012]; FHIP2B (IntAct) [PMID 34882091]; FMC1 (IntAct/BioGRID) [PMID 28514442, 33961781]; FZR1 (BioGRID) [PMID 33306668]; GAPDHS (BioGRID) [PMID 33961781]; GATD3 (BioGRID) [PMID 32877691].
FECH interacts with GFM1 (BioGRID) [PMID 32877691]; GNA15 (IntAct/BioGRID) [PMID 28514442]; HECTD1 (BioGRID) [PMID 33711283]; HINT2 (BioGRID) [PMID 32877691]; HNRNPL (BioGRID) [PMID 28611215]; HSCB (IntAct/BioGRID) [PMID 28380382]; HSF1 (BioGRID) [PMID 36339263]; HSPD1 (IntAct/BioGRID) [PMID 28514442, 29568061, 33961781]; IL12RB1 (BioGRID) [PMID 33961781]; IMMP1L (IntAct/BioGRID) [PMID 31617661]; IMMP2L (IntAct/BioGRID) [PMID 31617661]; MALSU1 (BioGRID) [PMID 33961781]; MCCC1 (IntAct/BioGRID) [PMID 28514442, 33961781]; MCU (BioGRID) [PMID 32877691]; MCUB (BioGRID) [PMID 32877691]; MCUR1 (BioGRID) [PMID 32877691]; MICOS10 (BioGRID) [PMID 22114354]; MINK1 (BioGRID) [PMID 35271311]; MME (IntAct/BioGRID) [PMID 17342744]; MMP26 (IntAct/BioGRID) [PMID 28514442, 33961781]; MRM2 (BioGRID) [PMID 33961781]; MRPL11 (BioGRID) [PMID 32877691]; MRPL23 (BioGRID) [PMID 33961781]; MRPL58 (BioGRID) [PMID 32877691]; MRPS24 (BioGRID) [PMID 33961781].
FECH interacts with MTRES1 (BioGRID) [PMID 32877691]; MTRF1L (BioGRID) [PMID 32877691]; NDUFS7 (BioGRID) [PMID 33961781]; NELFB (IntAct/BioGRID) [PMID 28514442, 33961781]; NELFCD (IntAct/BioGRID) [PMID 28514442, 33961781]; NELFE (IntAct/BioGRID) [PMID 28514442, 33961781]; NIPSNAP3A (BioGRID) [PMID 33961781]; NIT1 (IntAct/BioGRID) [PMID 28514442]; NR1H3 (BioGRID) [PMID 33961781]; NR2C2 (BioGRID) [PMID 30463901]; NR3C1 (BioGRID) [PMID 31182584]; NUDCD1 (IntAct) [PMID 29021621]; PDHA1 (BioGRID) [PMID 34079125]; PDK2 (IntAct/BioGRID) [PMID 28514442, 33961781]; PGRMC1 (IntAct/BioGRID) [PMID 27599036, 28514442, 33961781]; PHIP (BioGRID) [PMID 31753913]; PLEKHA4 (BioGRID) [PMID 31091453]; PMPCA (BioGRID) [PMID 32877691]; POU5F1 (BioGRID) [PMID 26687479]; PPP2CA (IntAct/BioGRID) [PMID 26496610, 27880917, 28330616]; PPP2CB (IntAct/BioGRID) [PMID 26186194, 26496610, 27880917, 28514442, 33961781]; PPP2R1A (IntAct/BioGRID) [PMID 23443559, 26496610, 28330616, 33961781]; PRKN (BioGRID) [PMID 35256949, 35509820]; PRSS50 (BioGRID) [PMID 33961781]; RCBTB2 (IntAct/BioGRID) [PMID 28514442, 33961781].
FECH interacts with RIPK4 (IntAct/BioGRID) [PMID 26972000]; RNF113A (BioGRID) [PMID 35819319]; ROCK1 (BioGRID) [PMID 33961781]; SERBP1 (BioGRID) [PMID 33961781]; SIRT3 (IntAct/BioGRID) [PMID 28514442]; SSBP1 (BioGRID) [PMID 32877691]; TIMP2 (IntAct/BioGRID) [PMID 26186194, 28514442, 33961781]; TMEM70 (BioGRID) [PMID 32877691]; TMOD3 (IntAct/BioGRID) [PMID 28514442, 33961781]; TMOD4 (IntAct/BioGRID) [PMID 28514442, 33961781]; TNIP2 (BioGRID) [PMID 27609421]; TRAP1 (BioGRID) [PMID 34079125]; TRIM67 (BioGRID) [PMID 36215168]; TRIM74 (BioGRID) [PMID 26186194, 33961781]; TRUB2 (BioGRID) [PMID 32877691]; TUFM (BioGRID) [PMID 32877691]; UBL4B (BioGRID) [PMID 33961781]; UQCC1 (IntAct/BioGRID) [PMID 28514442]; UQCRFS1 (BioGRID) [PMID 33961781]; USP20 (IntAct/BioGRID) [PMID 19615732]; USP42 (IntAct/BioGRID) [PMID 19615732]; VCP (BioGRID) [PMID 29540532]; YARS2 (BioGRID) [PMID 33961781]; ZRANB1 (BioGRID) [PMID 35944360].